GO term: lactose biosynthetic process
Species: Bos taurus
Database: Gene Ontology annotations
Description: The chemical reactions and pathways resulting in the formation of lactose, the disaccharide galactopyranosyl-glucose.
Identifier: GO:0005989
Synonyms: lactose anabolism; lactose biosynthesis; lactose formation; lactose synthesis
Parent terms: is a lactose metabolic process; is a disaccharide biosynthetic process
Aspect: biological process
Evidence codes: IDA direct assay; IEA electronic annotation

Genes annotated directly (2):
- B4GALT1 (beta-1,4-galactosyltransferase 1): involved in, IDA PMID:5238979
- LALBA (lactalbumin alpha): involved in, IEA
